Organism: Homo sapiens
Source: miEAA, NPInter precursor

microRNAs (1):
- hsa-mir-98

microRNA set: RP11-424G14.1
